microRNA set: HERC2
Species: Homo sapiens
Database: miEAA, NPInter mature

microRNAs (44):
hsa-miR-92a-1-5p, hsa-miR-25-3p, hsa-miR-543, hsa-miR-107, hsa-miR-542-3p, hsa-miR-603, hsa-miR-30d-3p, hsa-miR-491-3p, hsa-miR-155-3p, hsa-miR-494-3p, hsa-miR-363-3p, hsa-miR-3143, hsa-miR-30e-3p, hsa-miR-500a-3p, hsa-miR-2276-3p, hsa-miR-92b-3p, hsa-miR-3188, hsa-miR-28-3p, hsa-miR-380-3p, hsa-miR-939-5p, hsa-miR-4260, hsa-miR-628-3p, hsa-miR-3119, hsa-miR-193b-3p, hsa-miR-125b-2-3p,
hsa-miR-362-3p, hsa-miR-2110, hsa-miR-103a-2-5p, hsa-miR-410-3p, hsa-miR-30c-1-3p, hsa-miR-664a-3p, hsa-miR-30a-3p, hsa-miR-3145-3p, hsa-miR-4310, hsa-miR-329-3p, hsa-miR-30b-3p, hsa-miR-1910-5p, hsa-miR-378f, hsa-miR-378h, hsa-miR-3150a-3p, hsa-miR-877-3p, hsa-miR-466, hsa-miR-340-3p, hsa-miR-431-5p
